Organism: Homo sapiens
Source: Enrichr
Each entry lists proteins that physically interact with the named protein or belong to its complex.

## KLF2
Genes: WEE1, UBC, SMURF1, EP300, WWP1, GATA6, GATA5

## FOXP2
Genes: HSP90AA1, HSP90AB1, CTBP1, FOXP4, GATAD2B

## ZNF143
Genes: HNRNPL, UBC, TFCP2L1, SALL4, POU5F1

## HMGN3
Genes: VDR, UBC, THRB, TERF1, GRB2, TERF2, TERF2IP

## TEAD4
Genes: WWTR1, YAP1, VGLL1, UBC, SUMO2, TBX21, MYH7

## TBX5
Genes: WWTR1, GATA4, NKX2-5, SMARCA4, KDM6A

## ZFX
Genes: CSNK2A2

## KLF9
Genes: SP1, UBC, SIN3A, PGR, HDAC7

## SP4
Genes: ZBTB7A, SP1, SP3, UBC, E2F1, CRX

## BHLHA15
Genes: TCF3

## CHD2
Genes: UBC, SUMO2, SUMO1, PARK7, SIRT7

## GRHL3
Genes: GRHL1

## SPATA20
Genes: ST6GALNAC4, CORO1A

## EMX2
Genes: TLE2, MEIS1, IRX6, TLX1, EIF4E, MED17

## SIX5
Genes: HEMC, EYA3, ERCC3, SNX25, HMGB1, ATXN1

## BDP1
Genes: RB1, CSNK2A1, BRF1, POLR3F, SUB1, ZBTB43, TAF6

## YY2
Genes: RNF2, SUMO2, RING1, RRP1B

## DNAJC2
Genes: RNF2, H2AC18, HSPA14

## DMRT1
Genes: TRIM29, DLG4

## TBX3
Genes: HDAC5, HDAC3, HDAC1, DLG4, TOLLIP, HDAC2, NANOG

## PRDM14
Genes: DLG4, HOXA1, RUNX1T1, CBFA2T2

## ZNF652
Genes: CBFA2T3, RUNX1T1, CBFA2T2

## MYBL1
Genes: CREBBP, LIN9, UBC, CSNK2A1, LIN37, HIPK2, NLK, LIN54

## HOXD13
Genes: CREBBP, SMAD2, MEIS1, UBC, SMAD1, HAND2, ALX4, SOX15

## PLAGL2
Genes: PIAS4, DMRTC2, SUMO1, KAT5, PIAS1, RCHY1, PIAS2

## IRF6
Genes: SERPINB5, UBC, IRF5, TLX2, LBP, IRF8, RFX3, ZBTB3

## ZNF274
Genes: CBX5, SETDB1, TRAF6, RFC1, SERPING1, ZNF10, TRIM28, GRB2

## TFEB
Genes: YWHAQ, TFEC, MITF, POU5F1

## RCOR2
Genes: GFI1B, SUMO2, HDAC2, CTR9, POU5F1, ARR3

## LMX1B
Genes: APP, LDB2, CDC37, LDB1, ALX4, SSBP2, TCF3, SSBP4

## PADI4
Genes: APP, H3C15, NPM1, DNPEP, ING4, HDAC2, ELK1, TP53

## KLF7
Genes: APP, SUMO1

## SP2
Genes: GTF2A1, APP, IRF1, GMEB2, E2F1, ESR1, FOXP3

## EBF1
Genes: CREBBP, PAX5, CUL1, EBF4, ZNF423, ZNF521, SKP1

## HNF1B
Genes: CREBBP, CREB1, H3C1, ATF1, HNF1A, ONECUT1, PCBD1

## SOX4
Genes: UBE2I, EP300, TAT, CDK2, SDCBP, TP53, MDM2

## HOXB4
Genes: NFE2, CREBBP, CUL4A, DDB1, EP300, RBX1

## SOX17
Genes: LEF1, TCF7L2, CTNNB1, TCF7

## NELFE
Genes: YWHAG, WDR48, NCOR1, NELFA, NELFCD, NELFB

## POU4F1
Genes: RIT2, EWSR1, ESR1


Collection: Transcription Factor PPIs
